Transcription factor: ZNF716 (zinc finger protein 716)
Species: Homo sapiens
Database: ChEA3 tissue library, fibroblast
Content: genes co-expressed with the factor in samples of this tissue

Co-expressed genes (300):
RP11-551L14.4 FAM178B TNFRSF9 CFAP107 CH17-60O17.11 IGHVII-44-2D CSF3R CTD-2206N4.4 SPATA21 ABHD1 C2orf92 CYP1A2 ATP1A4 KCNE3 CCDC158 LRRD1 MEFV CCDC38 CTD-2245F17.3 CATSPERG ASB18 NOS1 IKZF3 RP11-307A17.2 VSIG1
ZNF169 RP11-617J18.1 AC110926.4 CLEC7A MYCBPAP C2orf81 DOC2B FAM227A CEACAM22P PRRG4 CYP4F8 STMND1 RUNDC3A RP11-515E23.1 TSLIG3C DNAAF1 GPR82 TCF23 LILRB1 TNFSF14 DMC1 TMEM105 SLC19A3 ZC3H12D FCAR
NOS2P3 ZNF506 TERB1 NLRP12 CCNB3P1 SPATA6L YWHAQP5 LY9 HSP90AB7P RSPH10B2 CA5A VAV1 RCSD1 SPN ZNF283 DIRAS2 CYP2B7P RSPH10B FAM221A CYP3A43 TMEM145 CFAP97D1 HAMP THEMIS ZNF567
LRMDA ABHD18 CABP4 SEC14L6 FCRL2 RPS6KA5 CD300LG SEC14L4 ZNF490 CCDC122 ZNF785 SH2D3A PRR27 CTB-134H23.3 NYAP2 PTCHD1 SIGLEC8 CTD-2521M24.4 AL353898.1 LINC02210 ONECUT3 RP1-283E3.4 ZNF843 AC016712.1 PYHIN1
AF111168.1 AGBL4 RP11-339B9.1 CD22 SLFN12L ZNF674 MDS2 ELOCP33 OPRD1 SCIMP HOGA1 PLEKHD1 ZNF345 DUOX1 PLA2G2D KRT42P RP11-270M14.1 HAP1 CRPPA RP1L1 CEP19 CD84 LPO MYO1F DCDC1
CCDC198 CIMIP5 CA6 SOX7 BCL2L15 KCNG4 RP11-365F18.3 HSD17B13 AMD1P4 CTC-281F24.3 PTPN7 ZSCAN4 AC105339.1 TRPM6 PAEP RPS6P20 SYTL1 IGHVII-30-43 DCX RNF125 NPFFR1 VWA5B1 RP11-231P20.2 CCL22 ZIM3
CYP2B6 EIF4BP9 CYTH4 AC156455.2 SIDT1 HMGB1P39 PIGR PDE6A RHBDL2 CR1 PRSS40A PRR19 RP3-499B10.3 FRMPD1 ZNF157 SGSM1 SLC25A34 TRIM73 CYP46A1 IYD TLR10 AGXT CLNK STAP2 CTB-159G17.3
DOCK8 TBC1D30 INGX BICDL1 SLC22A11 TASL DNAH3 ACTR3C RASSF6 HINFP SLC29A4 TRIM58 RP11-390M11.1 ST18 BEND2 ARL11 ANKRD36BP2 WDR93 WNT9B KLRD1 ZNF556 AL365202.1 ZNF793 RP11-2I17.1 AGBL1
UBXN2A ZNF684 IZUMO2 ZNF99 PCDHGA8 SERPINA10 SLC13A5 RIMS2 HPSE GK5 FHIT RP13-130D24.1 FFAR4 MYOM1 ZNF713 ANKLE1 FCN1 SWSAP1 TBC1D27P CCDC27 ADAM29 DRC3 LDB3 CNBD2 HYAL4
SACK1F NLRC3 RP11-346I3.2 TTC22 EFCAB11 SLC30A2 BDH1 ZNF527 OTUD6A STRC KIR3DX1 SH2D6 MRPS17P1 CTAGE7P AC004953.1 RP11-15G8.1 NR1I3 TRPM8 ACBD7 PLIN5 MSANTD1 AL354828.1 UNC13C IL23R AL645728.1
ZNF383 LINC03042 SMPD3 MPV17L APOC1P1 C5AR2 FUT6 DNAH7 BNIP3P37 CMB9-22P13.1 SLC52A1 FBXO27 SLC26A8 CFHR1 RPL21P120 ZNF321P MYL10 GATAD1 CTD-2547L16.3 ZNF620 GGT6 CCDC30 TMEM40 MORN3 AL354828.2
SLC60A1 CYP4F3 TLCD3B RP11-176H8.1 ZPLD1 SPP2 IGSF6 C4BPB PTGES3L TMPRSS4 SLC36A3 ATP6V0D2 AC005281.1 CCR4 MTCO1P25 NIBAN3 TAS2R4 CCDC142 RP13-198D9.4 GRM7 ACOXL CLEC4M COX6B2 CXCR2 ZBTB8A
